# negative regulation of vascular associated smooth muscle contraction

Organism: Sus scrofa
Source: Gene Ontology annotations
Aspect: biological process
Evidence codes: IEA electronic annotation

Any process that stops, prevents or reduces the frequency, rate or extent of vascular smooth muscle contraction.

Genes annotated directly (1):
- DOCK5 (dedicator of cytokinesis 5): involved in, IEA

Identifier: GO:1904694
Synonyms: down regulation of vascular smooth muscle contraction; down-regulation of vascular smooth muscle contraction; downregulation of vascular smooth muscle contraction; negative regulation of vascular smooth muscle contraction
Parent terms: is a regulation of vascular associated smooth muscle contraction; is a negative regulation of vasoconstriction; is a negative regulation of smooth muscle contraction
Regulates: negatively regulates vascular associated smooth muscle contraction
